Organism: Homo sapiens
Source: MSigDB 2026.2.Hs, GO biological process

Members (12):
- ENG (endoglin)
- TGFBR1 (transforming growth factor beta receptor 1)
- MIR19A (microRNA 19a)
- TWIST1 (twist family bHLH transcription factor 1)
- NOTCH1 (notch receptor 1)
- NOG (noggin)
- JAG1 (jagged canonical Notch ligand 1)
- TGFBR2 (transforming growth factor beta receptor 2)
- ACVR1 (activin A receptor type 1)
- TGFB2 (transforming growth factor beta 2)
- MIR19B1 (microRNA 19b-1)
- EMP2 (epithelial membrane protein 2)

Set: GOBP_REGULATION_OF_CARDIAC_EPITHELIAL_TO_MESENCHYMAL_TRANSITION
regulation of cardiac epithelial to mesenchymal transition
Exact source: GO:0062042
